GO term: isopentenyl diphosphate biosynthetic process, mevalonate pathway
Species: Mus musculus
Database: Gene Ontology annotations
Description: The chemical reactions and pathways resulting in the formation of isopentenyl diphosphate, via the intermediate mevalonate. This pathway converts acetate, in the form of acetyl-CoA, to isopentenyl diphosphate (IPP), the fundamental unit in isoprenoid biosynthesis, through a series of mevalonate intermediates.
Identifier: GO:0019287
Synonyms: Ac-MVA pathway; acetate-mevalonate pathway; isopentenyl diphosphate anabolism, mevalonate pathway; isopentenyl diphosphate biosynthetic process via mevalonate; isopentenyl diphosphate formation, mevalonate pathway; isopentenyl diphosphate synthesis, mevalonate pathway
Parent terms: is a acetyl-CoA metabolic process; is a isopentenyl diphosphate biosynthetic process
Aspect: biological process
Evidence codes: IBA biological aspect of ancestor; IDA direct assay; IEA electronic annotation; IMP mutant phenotype; ISO sequence orthology

Genes annotated directly (6):
- Acat2 (acetyl-Coenzyme A acetyltransferase 2): involved in, IDA PMID:36378328; IDA (part of zymosterol biosynthetic process) PMID:36378328
- Hmgcr (3-hydroxy-3-methylglutaryl-Coenzyme A reductase): involved in, IDA PMID:15845870; IMP PMID:30354246; IMP (part of zymosterol biosynthetic process) PMID:33109681
- Hmgcs1 (3-hydroxy-3-methylglutaryl-Coenzyme A synthase 1): involved in, IMP (part of cholesterol biosynthetic process) PMID:35671633; IMP PMID:35671633; IMP (part of geranylgeranyl diphosphate biosynthetic process) PMID:35671633
- Mvd (mevalonate (diphospho) decarboxylase): involved in, IDA PMID:11792727; IEA; IBA; ISO
- Mvk (mevalonate kinase): involved in, IDA PMID:36189795; IBA; IEA; ISO
- Pmvk (phosphomevalonate kinase): involved in, IBA; IEA; ISO; ISO PMID:36323841
